GRK3 (G protein-coupled receptor kinase 3)
Homo sapiens, PTMsigDB

Category: kinase substrate sites curated by PhosphoSitePlus

Substrates and sites (6):
- ADRB2 (adrenoceptor beta 2): S355; S356
- CCR5 (C-C motif chemokine receptor 5): S337; S342; S336; S349
- OPRD1 (opioid receptor delta 1): T361; S363
- OPRL1 (opioid related nociceptin receptor 1): S346; S351; S363; T362
- SSTR2 (somatostatin receptor 2): S341; S343
- TBXA2R (thromboxane A2 receptor): S357; S239
